GO term: actin filament-based movement
Species: Sus scrofa
Database: Gene Ontology annotations
Description: Movement of organelles or other particles along actin filaments, or sliding of actin filaments past each other, mediated by motor proteins.
Identifier: GO:0030048
Parent terms: is a actin filament-based process
Child terms with annotated genes: vesicle transport along actin filament (1); actin-mediated cell contraction (29)
Aspect: biological process
Evidence codes: IBA biological aspect of ancestor; IDA direct assay; IEA electronic annotation

Genes annotated directly (6):
- MYO5A (myosin VA): involved in, IEA
- MYH9 (myosin heavy chain 9): involved in, IEA
- ACTC1 (actin alpha cardiac muscle 1): involved in, IEA
- MYO9B (myosin IXB): involved in, IBA; IEA
- MYO7A (myosin VIIA): involved in, IEA; IBA
- MYO6 (myosin VI): involved in, IDA PMID:10519557; IBA

Genes annotated directly: involved in, IBA (6):
- MYO1G (myosin IG)
- MYO1H (myosin IH)
- MYO1C (myosin IC)
- MYO1B (myosin IB)
- MYO1A (myosin IA)
- MYO1D (myosin ID)

Further genes annotated to more specific terms (28):
ANK2, CACNA1C, CACNA2D1, CCDC88C, CDK5RAP1, EMP2, EPDR1, KCNE1, KCNE2, KCNE4, KCNE5, KCNH2, KCNJ2, KCNJ5, KCNJ8, KCNQ1, LUZP1, MYH7, MYL6, PKP2, QKI, SCN1B, SCN2B, SCN3B, SCN4B,
TNNC1, TNNT2, VIL1
